microRNA set: GO0008762 udp n acetylmuramate dehydrogenase activity
Species: Mus musculus
Database: miEAA, miRWalk GO mature

microRNAs (7):
- mmu-miR-181a-5p
- mmu-miR-149-5p
- mmu-miR-9-5p
- mmu-miR-362-5p
- mmu-miR-17-5p
- mmu-miR-758-3p
- mmu-miR-425-5p
